Purkinje myocyte development
Canis lupus familiaris, Gene Ontology annotations

The process whose specific outcome is the progression of a Purkinje myocyte over time, from its formation to the mature structure. The Purkinje myocyte (also known as cardiac Purkinje fiber) is part of the cardiac conduction system that receives signals from the bundle of His and innervates the ventricular cardiac muscle.

Identifier: GO:0003165
Synonyms: cardiac Purkinje fiber development
Parent terms: is a ventricular cardiac muscle tissue development; part of His-Purkinje system development
Aspect: biological process
Evidence codes: IEA electronic annotation

Genes annotated directly (2):
- DSG2 (desmoglein 2): involved in, IEA
- IRX3 (iroquois homeobox 3): involved in, IEA
